microRNA set: rRNA 2'-O-methylation (GO:0000451)
Species: Homo sapiens
Database: miEAA, GO Annotations indirect mature

microRNAs (98):
- hsa-let-7b-5p
- hsa-miR-1204
- hsa-miR-122-3p
- hsa-miR-1226-3p
- hsa-miR-1238-3p
- hsa-miR-1249-5p
- hsa-miR-1292-3p
- hsa-miR-1305
- hsa-miR-16-5p
- hsa-miR-197-3p
- hsa-miR-1976
- hsa-miR-204-5p
- hsa-miR-211-5p
- hsa-miR-219b-3p
- hsa-miR-221-5p
- hsa-miR-2355-3p
- hsa-miR-26b-5p
- hsa-miR-29a-3p
- hsa-miR-29b-3p
- hsa-miR-29c-3p
- hsa-miR-302f
- hsa-miR-3165
- hsa-miR-33a-3p
- hsa-miR-370-3p
- hsa-miR-378a-5p
- hsa-miR-3926
- hsa-miR-4252
- hsa-miR-4279
- hsa-miR-4286
- hsa-miR-4287
- hsa-miR-4311
- hsa-miR-4433a-3p
- hsa-miR-4486
- hsa-miR-4510
- hsa-miR-4649-5p
- hsa-miR-4683
- hsa-miR-4685-3p
- hsa-miR-4691-5p
- hsa-miR-4715-3p
- hsa-miR-4722-3p
- hsa-miR-4733-3p
- hsa-miR-4740-3p
- hsa-miR-4768-3p
- hsa-miR-4793-3p
- hsa-miR-4793-5p
- hsa-miR-4794
- hsa-miR-4797-5p
- hsa-miR-483-3p
- hsa-miR-484
- hsa-miR-508-5p
- hsa-miR-5186
- hsa-miR-5196-3p
- hsa-miR-548s
- hsa-miR-5586-3p
- hsa-miR-5682
- hsa-miR-6127
- hsa-miR-6129
- hsa-miR-6130
- hsa-miR-6133
- hsa-miR-627-3p
- hsa-miR-6500-3p
- hsa-miR-6502-3p
- hsa-miR-6512-3p
- hsa-miR-6515-5p
- hsa-miR-661
- hsa-miR-664a-5p
- hsa-miR-670-3p
- hsa-miR-6720-5p
- hsa-miR-6727-3p
- hsa-miR-6729-5p
- hsa-miR-6747-3p
- hsa-miR-6749-3p
- hsa-miR-676-3p
- hsa-miR-6760-5p
- hsa-miR-6778-3p
- hsa-miR-6792-3p
- hsa-miR-6794-3p
- hsa-miR-6797-5p
- hsa-miR-6804-3p
- hsa-miR-6818-3p
- hsa-miR-6832-3p
- hsa-miR-6837-3p
- hsa-miR-6849-3p
- hsa-miR-6871-3p
- hsa-miR-6880-5p
- hsa-miR-6881-3p
- hsa-miR-6888-5p
- hsa-miR-6893-3p
- hsa-miR-759
- hsa-miR-766-3p
- hsa-miR-7703
- hsa-miR-7847-3p
- hsa-miR-8068
- hsa-miR-8071
- hsa-miR-8073
- hsa-miR-877-3p
- hsa-miR-939-3p
- hsa-miR-95-3p
